Organism: Homo sapiens
Source: DSigDB
Evidence: PubChem bioassay activity

Targets (2):
- EHMT2 (euchromatic histone lysine methyltransferase 2): Potency 8.9125 uM
- VDR (vitamin D receptor): Potency 50.1187 uM

Compound: 3,3'-Diindolylmethane
